Organism: Homo sapiens
Source: DSigDB
Evidence: Therapeutic Target Database

Inhibitor (6):
- AURKA (aurora kinase A)
- RHO (rhodopsin)
- PRKCQ (protein kinase C theta)
- MAPK1 (mitogen-activated protein kinase 1)
- CDK7 (cyclin dependent kinase 7)
- MAPK12 (mitogen-activated protein kinase 12)

Compound: phosphothreonine
